Compounds and their targets, DGIdb
Organism: Homo sapiens
Each line gives the genes, then the name.

ABCB1 (DTC) -> PERVILLEINE F
ABCB1 (DTC) -> 6-DESOXYMORPHINE
ABCB1 (DTC) -> DENDROAMIDE A
ABCB1 (DTC) -> PERVILLEINE C
ABCB1 (DTC) -> AUSTOCYSTIN D
ABCB1 (DTC) -> VOACAMINE
ABCB1 (DTC); ABCG2 (DTC) -> XR-9544
ABCB1 (DTC); GMNN (DTC) -> METOCHALCONE
ABCB1 (DTC); SLCO2B1 (DTC); ABCC1 (DTC) -> SCUTELLARIN
ABCB1 (NCI) -> VINCA ALKALOID COMPOUND
ABCB1 (NCI); ABCC1 (NCI) -> EPIPODOPHYLLOTOXIN COMPOUND
ABCB1 (NCI); ADCYAP1 (NCI) -> ANTIPARASITIC AGENT
ABCB1 (NCI); CYP19A1 (NCI) -> ANTIFUNGAL AGENT
ABCB1 (NCI); ERBB2 (NCI) -> GREEN TEA EXTRACT
ABCB1 (NCI); TYMS (NCI); DHFR (NCI) -> FOLATE ANTAGONIST
ABCB1 (NCI, PharmGKB) -> LANIQUIDAR
ABCB1 (PharmGKB) -> OC144-093
ABCB1 (PharmGKB) -> XR9051
ABCB1 (PharmGKB) -> Actinomycines
ABCB1 (PharmGKB) -> phenothiazines with aliphatic side-chain
ABCB1 (PharmGKB) -> GRAPEFRUIT JUICE
ABCB1 (PharmGKB) -> Melatonin receptor agonists
ABCB1 (PharmGKB) -> DAPTOMYCIN
ABCB1 (PharmGKB) -> GRAMICIDIN
ABCB1 (PharmGKB) -> fluoxetine glucuronide
ABCB1 (PharmGKB) -> Phenothiazine derivatives
ABCB1 (PharmGKB) -> CREMOPHOR EL
ABCB1 (PharmGKB); ABCG2 (DTC, PharmGKB) -> ELACRIDAR
ABCB1 (PharmGKB); ADORA2A (inhibitor; GuideToPharmacology); ADORA1 (inhibitor; GuideToPharmacology) -> MEFLOQUINE
ABCB1 (PharmGKB); CCL18 (inhibitor; ChEMBL); AR (DTC) -> SPARFLOXACIN
ABCB1 (PharmGKB); UGT2B7 (PharmGKB); CYP3A5 (PharmGKB) -> S-EDDP
ABCB1 (TTD) -> W-198
ABCB1 (TTD) -> EDP-322
ABCB1 (TTD) -> MDR MODULATOR CBT-1
ABCB1 (TdgClinicalTrial); ABCA5 (TdgClinicalTrial) -> QUERCETIN-3'-O-PHOSPHATE
ABCB1 (inhibitor; ChEMBL, DTC, PharmGKB, TdgClinicalTrial); ABCG2 (DTC) -> TARIQUIDAR
ABCB1 (inhibitor; ChEMBL, GuideToPharmacology) -> ENCEQUIDAR
ABCB1 (inhibitor; ChEMBL, GuideToPharmacology, NCI, PharmGKB); VDR (NCI); ABCC1 (NCI) -> VALSPODAR
ABCB1 (inhibitor; ChEMBL, GuideToPharmacology, PharmGKB, TdgClinicalTrial) -> ZOSUQUIDAR
ABCB1 (inhibitor; GuideToPharmacology) -> WS-898
